Disease: infantile hypercalcemia 2
Species: Danio rerio
Database: Alliance of Genome Resources disease annotations
Description: A hypercalcemia that has material basis in homozygous or compound heterozygous mutation in the SLC34A1 gene on chromosome 5q35.
Identifier: DOID:0061135
Synonyms: HCINF2; Hypercalcemia, Infantile, 2
Parent terms: is a autosomal recessive disease; is a inherited metabolic disorder; is a Infantile Hypercalcemia
Evidence codes: IEA electronic annotation

Associated genes (2):
- slc34a1a (solute carrier family 34 member 1a): implicated via orthology, IEA based on SLC34A1 (Hsa)
- slc34a1b (solute carrier family 34 member 1b): implicated via orthology, IEA based on SLC34A1 (Hsa)
